# PMC4641376-12864 2015 2188 MOESM12 ESM.xls-R4 1 SPC Up GSE41762-Devg

Organism: Homo sapiens
Source: Enrichr library Rummagene signatures
Set type: gene sets mined from supplementary tables of open-access papers
Resource: https://rummagene.com/

Labelled up (157):
ACTRT2 ADM ASIP BRIP1 CASC3 CBX6 CCL17 CCNB2 CCS CDK5RAP2 CDKN2C CEACAM1 CEACAM5 CEACAM6 CEACAM7 CEP95 CHRNA4 CHST12 CKAP2L CNIH1 COMMD2 CPT1C CRYBA4 DBNDD2 DCAF4
DCAF4L1 DCAF4L2 DDAH1 DEAF1 DLGAP1 DPAGT1 DRGX DUSP1 ELF5 ENO4 FKBPL FOXD3 FREM1 FSCB FUOM GALNS GFPT1 GGH GIMAP1 GLTPD2 GNA11 GNPTG GRK2 H3C13 H3C14
H3C15 HAAO HBE1 HBG1 HBG2 HPSE2 IGDCC4 IL6R IRF4 KANSL2 KCNG4 KCTD4 KIR2DL1 KIR2DL2 KIR2DL3 KIR2DL4 KIR2DL5A KIR2DL5B KIR2DP1 KIR2DS1 KIR2DS2 KIR2DS3 KIR2DS4 KIR2DS5 KIR3DL1
KIR3DL2 KIR3DL3 KIR3DP1 KIR3DS1 L3HYPDH LRRC47 LYPD4 MAB21L1 MRGPRG MRI1 MT1X MT2A NMRK2 NOS1AP OR13J1 OR2F1 OR2F2 OR5P2 OR7A10 OR7A17 ORMDL3 PDC PGPEP1 PGS1 PI4K2A
PLA2G12B PLA2G3 PLCB2 PLK1 POLR1D POU3F4 PPP1R11 PPP4R4 PSG1 PSG3 PSG4 PSG6 PSG7 PSG8 PSG9 PTTG1 PTTG2 PTTG3P RALBP1 RAPSN ROPN1L RPL17 RPS25 RRAGA RTEL1
RWDD1 SARDH SDHAF4 SLC10A1 SLC17A9 SLC22A8 SPATA19 SYTL2 TACR1 TBCC TEX38 TLR6 TMEM91 TNK2 TRDN TRIM14 TSSK1A TSSK1B TTLL13 TTLL9 UBE2C VN1R2 VN1R3 WRNIP1 XYLB
ZCCHC12 ZCCHC18 ZKSCAN7 ZNF574 ZNF641 ZNF852 ZZEF1

Study: PMC4641376, GSE41762
